Disease: conduct disorder
Species: Rattus norvegicus
Database: Rat Genome Database disease ontology annotations
Description: A specific developmental disorder marked by a pattern of repetitive behavior wherein the rights of others or social norms are violated.
Identifier: DOID:12995
Synonyms: behavior disorder; conduct disorders
Parent terms: is a Attention Deficit and Disruptive Behavior Disorders
Evidence codes: ISO sequence orthology

Genes annotated directly (6):
- Acp1 (acid phosphatase 1): ISO PMID:12231445
- Ar (androgen receptor): ISO PMID:10380986
- Arfgef1 (ARF guanine nucleotide exchange factor 1): ISO from ClinVar PMID:25741868
- Drd4 (dopamine receptor D4): ISO PMID:17587443
- Htr1b (5-hydroxytryptamine receptor 1B): ISO PMID:14714219
- Slc6a4 (solute carrier family 6 member 4): ISO from ClinVar PMID:12869649
